Organism: Rattus norvegicus
Source: Rat Genome Database Pathway Ontology annotations
Evidence codes: IEA electronic annotation; IMP mutant phenotype; ISO sequence orthology; TAS traceable author statement

Genes annotated directly (10):
- Lnpep (leucyl and cystinyl aminopeptidase): IMP PMID:11282364
- Kcnd2 (potassium voltage-gated channel subfamily D member 2): TAS PMID:16141270
- Ptk2 (protein tyrosine kinase 2): IMP PMID:12764094
- Grik1 (glutamate ionotropic receptor kainate type subunit 1): ISO PMID:10580501
- Grin2b (glutamate ionotropic receptor NMDA type subunit 2B): IMP PMID:16904707; IMP PMID:17655746; IMP PMID:20164351; 1 more
- Egr1 (early growth response 1): IMP PMID:16930406
- Grin2a (glutamate ionotropic receptor NMDA type subunit 2A): IMP PMID:16904707; IMP PMID:17655746; IEA from KEGG
- Kcnd3 (potassium voltage-gated channel subfamily D member 3): TAS PMID:16141270
- Kcnd1 (potassium voltage-gated channel subfamily D member 1): TAS PMID:16141270
- Agt (angiotensinogen): IMP PMID:11282364

Genes annotated directly: IEA from KEGG (67):
- Grin1 (glutamate ionotropic receptor NMDA type subunit 1)
- Rps6ka3 (ribosomal protein S6 kinase A3)
- Camk2a (calcium/calmodulin-dependent protein kinase II alpha)
- Calml3 (calmodulin-like 3)
- Kras (KRAS proto-oncogene, GTPase)
- Rps6ka1 (ribosomal protein S6 kinase A1)
- Plcb2 (phospholipase C, beta 2)
- Rps6ka2 (ribosomal protein S6 kinase A2)
- Crebbp (CREB binding lysine acetyltransferase)
- Ep300 (EP300 lysine acetyltransferase)
- Ppp1r12a (protein phosphatase 1, regulatory subunit 12A)
- Ppp3r2 (protein phosphatase 3, regulatory subunit B, beta)
- Camk2d (calcium/calmodulin-dependent protein kinase II delta)
- Calm3 (calmodulin 3)
- Prkcb (protein kinase C, beta)
- Raf1 (Raf-1 proto-oncogene, serine/threonine kinase)
- Rapgef3 (Rap guanine nucleotide exchange factor 3)
- Chp2 (calcineurin-like EF hand protein 2)
- Prkaca (protein kinase cAMP-activated catalytic subunit alpha)
- Gria2 (glutamate ionotropic receptor AMPA type subunit 2)
- Mapk3 (mitogen activated protein kinase 3)
- Map2k1 (mitogen activated protein kinase kinase 1)
- Itpr1 (inositol 1,4,5-trisphosphate receptor, type 1)
- Ppp3r1 (protein phosphatase 3, regulatory subunit B, alpha)
- Hras (HRas proto-oncogene, GTPase)
- Nras (NRAS proto-oncogene, GTPase)
- Atf4 (activating transcription factor 4)
- Grin2c (glutamate ionotropic receptor NMDA type subunit 2C)
- Prkca (protein kinase C, alpha)
- Ppp1ca (protein phosphatase 1 catalytic subunit alpha)
- Plcb4 (phospholipase C, beta 4)
- Grm1 (glutamate metabotropic receptor 1)
- Ppp3ca (protein phosphatase 3 catalytic subunit alpha)
- Calm1 (calmodulin 1)
- Camk4 (calcium/calmodulin-dependent protein kinase IV)
- Prkx (protein kinase cAMP-dependent X-linked catalytic subunit)
- Rap1b (RAP1B, member of RAS oncogene family)
- Camk2b (calcium/calmodulin-dependent protein kinase II beta)
- Ppp1cc (protein phosphatase 1 catalytic subunit gamma)
- Cacna1c (calcium voltage-gated channel subunit alpha1 C)
- Rap1a (RAP1A, member of RAS oncogene family)
- Adcy1 (adenylate cyclase 1)
- Chp1l1 (calcineurin-like EF-hand protein 1 like 1)
- Ppp1cb (protein phosphatase 1 catalytic subunit beta)
- Gria1 (glutamate ionotropic receptor AMPA type subunit 1)
- Adcy8 (adenylate cyclase 8)
- Calml5 (calmodulin-like 5)
- Map2k2 (mitogen activated protein kinase kinase 2)
- Grin2d (glutamate ionotropic receptor NMDA type subunit 2D)
- Gnaq (G protein subunit alpha q)
- Camk2g (calcium/calmodulin-dependent protein kinase II gamma)
- Ppp3cc (protein phosphatase 3 catalytic subunit gamma)
- Itpr2 (inositol 1,4,5-trisphosphate receptor, type 2)
- Ppp3cb (protein phosphatase 3 catalytic subunit beta)
- Rps6ka6 (ribosomal protein S6 kinase A6)
- Prkacb (protein kinase cAMP-activated catalytic subunit beta)
- Mapk1 (mitogen activated protein kinase 1)
- Grm5 (glutamate metabotropic receptor 5)
- LOC120102456 (calcineurin B homologous protein 1-like)
- Plcb1 (phospholipase C beta 1)
- Chp1 (calcineurin-like EF-hand protein 1)
- Plcb3 (phospholipase C beta 3)
- Prkcg (protein kinase C, gamma)
- Calm2 (calmodulin 2)
- Ppp1r1a (protein phosphatase 1, regulatory (inhibitor) subunit 1A)
- Itpr3 (inositol 1,4,5-trisphosphate receptor, type 3)
- Braf (B-Raf proto-oncogene, serine/threonine kinase)

Pathway: long term potentiation
Long-term potentiation (LTP) is a strengthening of the synapse that can last from hours to days and months. It is thought to underlie information storage and constitute the cellular basis of learning and memory. LTP engages numerous cascades of events on either side of the synapse and is accompanied by changes in gene expression.
Identifier: PW:0000060
Parent terms: part of excitatory synaptic transmission pathway
